Organism: Homo sapiens
Source: Gene Ontology annotations
Aspect: biological process
Evidence codes: IDA direct assay

Genes annotated directly (1):
- DTWD2 (DTW motif tRNA-uridine aminocarboxypropyltransferase 2): involved in, IDA PMID:39173631

GO term: glycoRNA biosynthetic process
The posttranscriptional addition of a carbohydrate or carbohydrate derivative unit to residues in an RNA molecule. GlycoRNA consists of RNAs modified with secretory N-glycans that are presented on the cell surface.
Identifier: GO:0141217
Synonyms: glycoRNA biosynthesis; RNA glycosylation
Parent terms: is a RNA processing
